# PMC5054714 SF2

Organism: Homo sapiens
Source: Enrichr library PFOCR Pathways 2023
Set type: genes read from a pathway figure of a published paper
Resource: https://pfocr.wikipathways.org/

Genes (25):
- TGFB1 (transforming growth factor beta 1)
- ATR (ATR checkpoint kinase)
- MCM4 (minichromosome maintenance complex component 4)
- SMAD4 (SMAD family member 4)
- CDK2 (cyclin dependent kinase 2)
- E2F1 (E2F transcription factor 1)
- CCNB3 (cyclin B3)
- MAD2L1 (mitotic arrest deficient 2 like 1)
- CDC14A (cell division cycle 14A)
- CCNB2 (cyclin B2)
- RBL1 (RB transcriptional corepressor like 1)
- CCND3 (cyclin D3)
- CCNE2 (cyclin E2)
- CCNA2 (cyclin A2)
- PRKDC (protein kinase, DNA-activated, catalytic subunit)
- PCNA (proliferating cell nuclear antigen)
- YWHAG (tyrosine 3-monooxygenase/tryptophan 5-monooxygenase activation protein gamma)
- PTTG2 (pituitary tumor-transforming 2)
- CCNH (cyclin H)
- UBE2F (ubiquitin conjugating enzyme E2 F (putative))
- TFDP1 (transcription factor Dp-1)
- RB1 (RB transcriptional corepressor 1)
- MCM2 (minichromosome maintenance complex component 2)
- E2F3 (E2F transcription factor 3)
- CHEK2 (checkpoint kinase 2)

Study: PMC5054714
